Disease: acromicric dysplasia
Species: Homo sapiens
Database: Rat Genome Database disease ontology annotations
Description: An osteochondrodysplasia characterized by autosomal dominant inheritance of severe short stature, short hands and feet, joint limitations, mild facial anomalies, skin thickening, and bone abnormalities including delayed bone age, cone-shaped epiphyses, shortened long tubular bones, and ovoid vertebral bodies that has material basis in heterozygous mutation in FBN1 on 15q21.1.
Identifier: DOID:0111243
Synonyms: ACMICD; acromicric skeletal dysplasia; geleophysic dwarfism
Parent terms: is a osteochondrodysplasia; is a Congenital Limb Deformities
Child terms with annotated genes: geleophysic dysplasia (3)
Evidence codes: EXP inferred from experiment; IAGP association of genotype and phenotype

Genes annotated directly (4):
- ADAMTSL2 (ADAMTS like 2): EXP from CTD PMID:18677313; IAGP from ClinVar PMID:25741868
- FBN1 (fibrillin 1): EXP from CTD; IAGP from ClinVar; IAGP from OMIM; 38 more
- SMAD2 (SMAD family member 2): EXP from CTD PMID:18677313
- TGFB1 (transforming growth factor beta 1): EXP from CTD PMID:18677313

Further genes annotated to more specific terms (1):
- LTBP3 (latent transforming growth factor beta binding protein 3)
